GO term: regulation of inhibitory synapse assembly
Species: Rattus norvegicus
Database: Gene Ontology annotations
Description: Any process that modulates the frequency, rate or extent of inhibitory synapse assembly.
Identifier: GO:1905702
Synonyms: regulation of inhibitory synapse formation
Parent terms: is a regulation of synapse assembly
Regulates: regulates inhibitory synapse assembly
Child terms with annotated genes: negative regulation of inhibitory synapse assembly (1); positive regulation of inhibitory synapse assembly (3)
Aspect: biological process
Evidence codes: IEA electronic annotation; ISO sequence orthology; ISS sequence or structural similarity

Genes annotated directly (1):
- Lhfpl4 (LHFPL tetraspan subfamily member 4): involved in, ISS; IEA; ISO

Further genes annotated to more specific terms (4):
- Cbln1 (cerebellin 1 precursor)
- Clstn3 (calsyntenin 3)
- Sema4a (semaphorin 4A)
- Sema4d (semaphorin 4D)
